microRNA set: Cystic Fibrosis
Species: Homo sapiens
Database: miEAA, MNDR precursor

microRNAs (12):
hsa-mir-1184-1, hsa-mir-124-2, hsa-mir-124-3, hsa-mir-151a, hsa-mir-1972-1, hsa-mir-203a, hsa-mir-371a, hsa-mir-451a, hsa-mir-486-1, hsa-mir-509-1, hsa-mir-663a, hsa-mir-664a
